Organism: Sus scrofa
Source: Gene Ontology annotations
Aspect: biological process
Evidence codes: IEA electronic annotation

Genes annotated directly (1):
- RECK (reversion inducing cysteine rich protein with kazal motifs): involved in, IEA

GO term: regulation of establishment of blood-brain barrier
Any process that modulates the rate, frequency or extent of the establishment of the blood-brain barrier, a selectively permeable structural and functional barrier that exists between the capillaries and the brain.
Identifier: GO:0090210
Synonyms: regulation of establishment of BBB
Parent terms: is a regulation of cell development
Regulates: regulates establishment of blood-brain barrier
